Organism: Homo sapiens
Source: Enrichr library Azimuth Cell Types 2021
Set type: marker genes of a cell type
Resource: https://azimuth.hubmapconsortium.org/

Genes (10):
- ARHGAP29 (Rho GTPase activating protein 29)
- EPAS1 (endothelial PAS domain protein 1)
- GALNT18 (polypeptide N-acetylgalactosaminyltransferase 18)
- PECAM1 (platelet and endothelial cell adhesion molecule 1)
- RALA (RAS like proto-oncogene A)
- SH3BP5 (SH3 domain binding protein 5)
- SRSF11 (serine and arginine rich splicing factor 11)
- VAT1 (vesicle amine transport 1)
- WWTR1 (WW domain containing transcription regulator 1)
- YWHAB (tyrosine 3-monooxygenase/tryptophan 5-monooxygenase activation protein beta)

Gene set: Capillary Intermediate 2 CL0002144
